negative regulation of actin filament bundle assembly
Homo sapiens, Harmonizome dataset GO Biological Process Annotations

Any process that stops, prevents, or reduces the frequency, rate or extent of the assembly of actin filament bundles. (Gene Ontology, GO_0032232)

Link: http://amigo.geneontology.org/amigo/term/GO:0032232
Set type: biological process
Association: gene-biological process associations from curated gene annotations
Measurement: association by literature curation

Genes (13):
MYOC, PPFIA1, SHANK1, PRKN, TACSTD2, DLC1, ARHGAP6, S1PR1, INPP5K, PFN1, WASF2, ARAP1, SHANK3
